MgrA iModulon
Staphylococcus aureus USA300, iModulonDB, dataset staph_precise165

Function: Virulence
Category: regulatory
Method: independent component analysis of an RNA expression compendium
Expression variance explained: 0.78%

Member genes:
- spA (USA300HOU_RS00580): peptidoglycan-binding protein LysM [Cell wall/membrane/envelope biogenesis]
- galE (USA300HOU_RS00675): NAD-dependent dehydratase [Cell wall/membrane/envelope biogenesis]
- tuaA (USA300HOU_RS00680): UDP-phosphate N-acetylgalactosaminyl-1-phosphate transferase [Cell wall/membrane/envelope biogenesis]
- USA300HOU_RS00685: glycosyl transferase family 1 [Cell wall/membrane/envelope biogenesis]
- wzY (USA300HOU_RS00690): ligase [Cell wall/membrane/envelope biogenesis]
- USA300HOU_RS00695: hypothetical protein [Cell wall/membrane/envelope biogenesis]
- phnE (USA300HOU_RS00740): phosphonate ABC transporter, permease protein PhnE [Inorganic ion transport and metabolism]
- phnB (USA300HOU_RS00745): phosphonate ABC transporter, permease protein PhnE [Inorganic ion transport and metabolism]
- phnC (USA300HOU_RS00750): phosphonates import ATP-binding protein PhnC [Inorganic ion transport and metabolism]
- phnD (USA300HOU_RS00755): phosphonate ABC transporter substrate-binding protein [Inorganic ion transport and metabolism]
- USA300HOU_RS00760: hypothetical protein [Function unknown]
- USA300HOU_RS01450: multidrug ABC transporter ATP-binding protein [Defense mechanisms]
- USA300HOU_RS01455: ABC transporter
- USA300HOU_RS01460: membrane protein
- USA300HOU_RS01465: hypothetical protein
- sdrD (USA300HOU_RS02950): serine-aspartate repeat-containing protein D [Cell cycle control, cell division, chromosome partitioning]
- sdrE (USA300HOU_RS02955): MSCRAMM family adhesin SdrE [Cell cycle control, cell division, chromosome partitioning]
- mgrA (USA300HOU_RS03710): MarR family transcriptional regulator [Transcription]
- USA300HOU_RS03715: GTP-binding protein [Function unknown]
- comK (USA300HOU_RS05090): competence protein ComK [Transcription]
- USA300HOU_RS05115: putative holin-like toxin
- USA300HOU_RS05160: ABC transporter substrate-binding protein [Inorganic ion transport and metabolism]
- USA300HOU_RS05230: MarR family transcriptional regulator [Transcription]
- USA300HOU_RS05235: hypothetical protein
- mntH (USA300HOU_RS05515): divalent metal cation transporter [Inorganic ion transport and metabolism]
- lipl71 (USA300HOU_RS06275): cell wall hydrolase [Cell wall/membrane/envelope biogenesis]
- eprH (USA300HOU_RS06280): methicillin resistance protein [Defense mechanisms]
- dprA (USA300HOU_RS06285): DNA-processing protein DprA [Replication, recombination and repair]
- USA300HOU_RS06600: hypothetical protein
- USA300HOU_RS06605: hypothetical protein
- ebH (USA300HOU_RS07340): hyperosmolarity resistance protein Ebh [Cell cycle control, cell division, chromosome partitioning]
- USA300HOU_RS09325: peptidase [Function unknown]
- USA300HOU_RS09710: lantibiotic epidermin
- sspP (USA300HOU_RS10365): staphopain A [Post-translational modification, protein turnover, and chaperones]
- USA300HOU_RS10370: staphostatin A
- USA300HOU_RS11650: methicillin resistance protein FmtB
- USA300HOU_RS12265: transcriptional regulator
- ureA (USA300HOU_RS12380): urease subunit gamma [Amino acid transport and metabolism]
- ureB (USA300HOU_RS12385): urease subunit beta [Amino acid transport and metabolism]
- ureC (USA300HOU_RS12390): urease subunit alpha [Amino acid transport and metabolism]
- ureE (USA300HOU_RS12395): urease accessory protein UreE [Post-translational modification, protein turnover, and chaperones]
- ureF (USA300HOU_RS12400): urease accessory protein UreF [Post-translational modification, protein turnover, and chaperones]
- ureG (USA300HOU_RS12405): urease accessory protein UreG [Nucleotide transport and metabolism]
- ureD (USA300HOU_RS12410): urease accessory protein [Post-translational modification, protein turnover, and chaperones]
- fmhA (USA300HOU_RS13035): methicillin resistance protein [Defense mechanisms]
- USA300HOU_RS13165: hypothetical protein
- ldhD (USA300HOU_RS13685): lactate dehydrogenase [Energy production and conversion]
- USA300HOU_RS13695: peptide ABC transporter ATP-binding protein [Inorganic ion transport and metabolism]
- USA300HOU_RS14230: glutathione peroxidase [Post-translational modification, protein turnover, and chaperones]
- USA300HOU_RS14235: hypothetical protein
- USA300HOU_RS14240: hypothetical protein
- auR (USA300HOU_RS14335): aureolysin [Amino acid transport and metabolism]
- capC (USA300HOU_RS14460): capsular polysaccharide biosynthesis protein Cap8C
- capb2 (USA300HOU_RS14465): capsular polysaccharide biosynthesis protein Cap5B [Cell cycle control, cell division, chromosome partitioning]
- capA (USA300HOU_RS14470): capsular polysaccharide biosynthesis protein CapA [Cell wall/membrane/envelope biogenesis]
- USA300HOU_RS14555: polysaccharide deacetylase
